Organism: Caenorhabditis elegans
Source: WormBase phenotype annotations

Genes whose perturbation gives this phenotype (5):
- srtx-1 (G-protein coupled receptors family 1 profile domain-containing protein): (allele) WBPaper00067455
- tax-4 (Cyclic nucleotide-gated channel): (allele) WBPaper00067455
- ola-1 (Obg-like ATPase 1): (allele) WBPaper00064143
- ttx-3 (LIM/homeobox protein ttx-3): (allele) WBPaper00004727
- kcc-3 (Amino acid permease;Potassium/chloride cotransporter 3): (allele) WBPaper00049423

Further genes annotated to more specific terms (37):
- cmk-1 (Calcium/calmodulin-dependent protein kinase type 1)
- cng-3 (Cyclic nucleotide-binding domain-containing protein)
- crh-1 (CREB homolog crh-1)
- dgk-1 (Diacylglycerol kinase)
- dgk-2 (DAGKc domain-containing protein;Diacylglycerol kinase)
- dhs-4 (Short-chain dehydrogenase/reductase 3)
- eat-16 (RGS domain-containing protein;Regulator of G-protein signaling 7)
- eat-4 (Major facilitator superfamily (MFS) profile domain-containing protein;putative vesicular glutamate transporter eat-4)
- egl-8 (1-phosphatidylinositol 4,5-bisphosphate phosphodiesterase;1-phosphatidylinositol 4,5-bisphosphate phosphodiesterase beta egl-8;Phosphoinositide phospholipase C)
- F43D9.8 (ncRNA)
- fem-2 (Protein phosphatase fem-2)
- gcy-18 (Receptor-type guanylate cyclase gcy-18)
- gcy-28 (Receptor-type guanylate cyclase gcy-28)
- gcy-8 (Receptor-type guanylate cyclase gcy-8)
- glc-3 (Ig-like domain-containing protein)
- gpx-7 (Glutathione peroxidase)
- hsp-16.41 (Heat shock protein Hsp-16.41)
- klp-18 (Kinesin motor domain-containing protein)
- lin-11 (Protein lin-11)
- lnp-1 (Endoplasmic reticulum junction formation protein lunapark;Endoplasmic reticulum junction formation protein lunapark-1)
- maco-1 (Macoilin)
- nlg-1 (Carboxylesterase type B domain-containing protein;Neuroligin-1)
- npr-34 (G-protein coupled receptors family 1 profile domain-containing protein)
- odr-3 (Guanine nucleotide-binding protein alpha-17 subunit)
- pde-1 (Phosphodiesterase;putative 3',5'-cyclic phosphodiesterase pde-1)
- pde-2 (putative 3',5'-cyclic phosphodiesterase pde-2)
- pde-3 (Phosphodiesterase;putative 3',5'-cyclic phosphodiesterase pde-3)
- pde-5 (putative 3',5'-cyclic phosphodiesterase pde-5)
- pkc-1 (Protein kinase C;Protein kinase C-like 1B)
- sip-1 (Stress-induced protein 1)
- skn-1 (BZIP domain-containing protein;Protein skinhead-1)
- tax-2 (Cyclic nucleotide-binding domain-containing protein)
- tpa-1 (Protein kinase C-like 1)
- trpa-1 (Ion transport domain-containing protein;Transient receptor potential cation channel subfamily A member 1 homolog)
- ttx-1 (Homeobox protein ttx-1)
- ttx-2
- ttx-7 (Inositol monophosphatase ttx-7)

Phenotype: thermotaxis variant
Any variation in the directed movement of a worm in response to a specific temperature gradient compared to control.
Identifier: WBPhenotype:0002513
Parent terms: is a thermosensory behavior variant
Child terms with annotated genes: isothermal tracking behavior variant (41)
